# hereditary night blindness

Organism: Rattus norvegicus
Source: Rat Genome Database disease ontology annotations
Evidence codes: ISO sequence orthology

Genes annotated directly (2):
- Sag (S-antigen visual arrestin): ISO from ClinVar PMID:25741868; ISO from CTD PMID:7670478; ISO PMID:7670478
- Grk1 (G protein-coupled receptor kinase 1): ISO from CTD; ISO from ClinVar PMID:25741868

Further genes annotated to more specific terms (25):
Abca4, Cabp4, Cacna1f, Cacna1f csnb, Cep78, Flvcr1, Gnat1, Gnb3, Gpr179, Grm6, Gucy2e, Lrit3, Nlrp9, Nyx, Pde6b, Rho, Rims2, Rlbp1, Rpe65, Rpgr, Slc24a1, Trpm1, Trpv3, Ush2a, Wdr19

Identifier: DOID:8498
Synonyms: congenital night blindness; Oguchi's disease; Oguchi disease; Stationary night blindness, Oguchi type
Parent terms: is a night blindness; is a Hereditary Eye Diseases
Child terms with annotated genes: congenital stationary night blindness (27)
